# regulation of organ growth

Organism: Sus scrofa
Source: Gene Ontology annotations
Aspect: biological process
Evidence codes: IBA biological aspect of ancestor

Any process that modulates the frequency, rate or extent of growth of an organ of an organism.

Genes annotated directly (2):
- LATS1 (large tumor suppressor kinase 1): involved in, IBA
- LATS2 (large tumor suppressor kinase 2): involved in, IBA

Further genes annotated to more specific terms (21):
PROX1, SMO, WWC1, WWC3, TBX20, GSK3A, NOTCH1, TGFBR1, EDN1, DUSP6, WWC2, ACACB, PIM1, YAP1, WT1, ZFPM2, BMP10, ERBB4, MEF2C, RBP4, TBX5

Identifier: GO:0046620
Parent terms: is a regulation of developmental growth; is a regulation of multicellular organismal process
Regulates: regulates organ growth
Child terms with annotated genes: negative regulation of organ growth (6); positive regulation of organ growth (13); regulation of heart growth (17)
